Organism: Schizosaccharomyces pombe
Source: PomBase single-locus phenotype annotations (part 1 of 3)

Genes whose perturbation gives this phenotype (996):
- gpa1: gpa1delta (deletion, cell growth assay) PMID:37787768
- SPOM_SPAC222.18: SPAC222.18delta (deletion, cell growth assay) PMID:37787768
- sin1: sin1delta (deletion, cell growth assay) PMID:37787768
- coq9: coq9delta (deletion, cell growth assay) PMID:37787768
- ryh1: ryh1delta (deletion, cell growth assay) PMID:37787768
- alg5 (dolichyl-phosphate beta-glucosyltransferase Alg5): alg5delta (deletion, cell growth assay) PMID:37787768
- SPOM_SPAC17A5.19: SPAC17A5.19delta (deletion, cell growth assay) PMID:37787768
- SPOM_SPAC4H3.16: SPAC4H3.16delta (deletion, cell growth assay) PMID:37787768
- SPOM_SPAC869.04: SPAC869.04delta (deletion, cell growth assay) PMID:37787768
- gto1: gto1delta (deletion, cell growth assay) PMID:37787768
- rad51: rad51delta (deletion, cell growth assay) PMID:37787768
- mms1: mms1delta (deletion, cell growth assay) PMID:37787768
- pex12 (ubiquitin-protein ligase E3): pex12delta (deletion, cell growth assay) PMID:37787768
- rsv2: rsv2delta (deletion, cell viability assay) PMID:34984977
- atg1801: atg1801delta (deletion, cell viability assay) PMID:34984977; atg1801delta (deletion, cell growth assay) PMID:37787768
- csi1: csi1delta (deletion, cell growth assay) PMID:37787768
- ufd2: ufd2delta (deletion, cell growth assay) PMID:37787768
- rga8: rga8delta (deletion, cell growth assay) PMID:37787768
- SPOM_SPAC227.17C: rea1delta (deletion, cell growth assay) PMID:37787768
- aly2: aly2delta (deletion, cell growth assay) PMID:37787768
- whi2: whi2delta (deletion, cell growth assay) PMID:37787768
- dhd1: dhd1delta (deletion, cell growth assay) PMID:37787768
- SPOM_SPBC8E4.03: agm3delta (deletion, cell growth assay) PMID:37787768
- ypt71: ypt71delta (deletion, cell growth assay) PMID:37787768
- ilv3: ilv3delta (deletion, cell growth assay) PMID:37787768
- SPOM_SPBC11C11.01: SPBC11C11.01delta (deletion, cell growth assay) PMID:37787768
- meu18: meu18delta (deletion, cell growth assay) PMID:37787768
- hip3: hip3delta (deletion, cell growth assay) PMID:37787768
- abc1: abc1delta (deletion, cell growth assay) PMID:37787768
- dsc4: dsc4delta (deletion, cell growth assay) PMID:37787768
- wpl1: wpl1delta (deletion, cell growth assay) PMID:37787768
- rok1: rok1delta (deletion, cell growth assay) PMID:37787768
- tfb6: tfb6delta (deletion, cell growth assay) PMID:37787768
- SPOM_SPAC521.03: SPAC521.03delta (deletion, cell viability assay) PMID:34984977
- srp40: srp40delta (deletion, cell growth assay) PMID:37787768
- hht1: hht1delta (deletion, cell growth assay) PMID:34984977
- SPOM_SPAPB17E12.14C: SPAPB17E12.14cdelta (deletion, cell growth assay) PMID:37787768
- sib1: sib1delta (deletion, cell growth assay) PMID:37787768
- spc2: spc2delta (deletion, cell growth assay) PMID:37787768
- guf1: guf1delta (deletion, cell growth assay) PMID:37787768
- SPOM_SPAP8A3.07C: aro3delta (deletion, cell growth assay) PMID:37787768
- dad2: dad2delta (deletion, cell growth assay) PMID:37787768
- ksp1: ksp1delta (deletion, cell viability assay) PMID:34984977
- idh2: idh2delta (deletion, cell growth assay) PMID:37787768
- cpp1: cpp1delta (deletion, cell growth assay) PMID:37787768
- cti1: cti1delta (deletion, cell growth assay) PMID:37787768
- ilv5: ilv5delta (deletion, cell growth assay) PMID:37787768
- sub1 (transcription coactivator PC4): sub1delta (deletion, cell growth assay) PMID:37787768
- tdp1: tdp1delta (deletion, cell growth assay) PMID:37787768
- rpl401: rpl401delta (deletion, cell growth assay) PMID:37787768
- irc6: irc6delta (deletion, cell growth assay) PMID:37787768
- imt3 (mannosyltransferase Imt3): imt3delta (deletion, cell growth assay) PMID:37787768
- SPOM_SPNCRNA.1088: SPNCRNA.1088+ (wild_type, Overexpression, cell growth assay) PMID:34984977
- nat2: nat2delta (deletion, cell growth assay) PMID:37787768
- rpl3602: rpl3602delta (deletion, cell growth assay) PMID:37787768
- pgm2: pgm2delta (deletion, cell growth assay) PMID:37787768
- arv1: arv1delta (deletion, cell growth assay) PMID:37787768
- yip3: yip3delta (deletion, cell growth assay) PMID:37787768
- pex19 (protein Pex19): pex19delta (deletion, cell growth assay) PMID:37787768
- puf6: puf6delta (deletion, cell growth assay) PMID:37787768
- SPOM_SPCC63.06: wdr89delta (deletion, cell growth assay) PMID:37787768
- naa30: naa30delta (deletion, cell growth assay) PMID:37787768
- ftp105: hid1delta (deletion, cell viability assay) PMID:34984977
- pus9: pus9delta (deletion, cell growth assay) PMID:37787768
- tah18: tah18delta (deletion, cell growth assay) PMID:37787768
- tam11 (protein tam11): tam11delta (deletion, cell growth assay) PMID:37787768
- rpl3601: rpl3601delta (deletion, cell growth assay) PMID:37787768
- atg24: atg24delta (deletion, cell growth assay) PMID:37787768
- arp5 (Ino80 complex actin-like protein Arp5): arp5delta (deletion, cell growth assay) PMID:37787768
- upf1 (ATP-dependent RNA helicase Upf1): upf1delta (deletion, cell growth assay) PMID:37787768
- SPOM_SPCC613.03: ssp120delta (deletion, cell growth assay) PMID:37787768
- SPOM_SPBC21D10.08C: SPBC21D10.08cdelta (deletion, cell growth assay) PMID:37787768
- pxd1: pxd1delta (deletion, cell growth assay) PMID:37787768
- apl2: apl2delta (deletion, cell growth assay) PMID:37787768
- rsa1: rsa1delta (deletion, cell growth assay) PMID:37787768
- rcd1: rcd1delta (deletion, cell growth assay) PMID:37787768
- SPOM_SPAC10F6.15: SPAC10F6.15delta (deletion, cell growth assay) PMID:37787768
- not2: not2delta (deletion, cell growth assay) PMID:37787768
- rhp23: rhp23delta (deletion, cell growth assay) PMID:37787768
- mzm1: mzm1delta (deletion, cell growth assay) PMID:37787768
- pex3: pex3delta (deletion, cell growth assay) PMID:37787768
- dre4: dre4delta (deletion, cell growth assay) PMID:37787768
- dml1 (GTPase dml1): dml1delta (deletion, cell growth assay) PMID:37787768
- tor1: tor1delta (deletion, cell growth assay) PMID:37787768
- rbd2: rbd2delta (deletion, cell growth assay) PMID:37787768
- dga1: dga1delta (deletion, cell growth assay) PMID:37787768
- mbx1: mbx1delta (deletion, cell growth assay) PMID:37787768
- cor1: cor1delta (deletion, cell growth assay) PMID:37787768
- ppr4: ppr4delta (deletion, cell growth assay) PMID:34984977; ppr4delta (deletion, cell viability assay) PMID:34984977
- mug113: mug113delta (deletion, cell growth assay) PMID:37787768
- abo1 (ATPase histone chaperone Abo1): abo1delta (deletion, cell growth assay) PMID:37787768
- msh2: msh2delta (deletion, cell growth assay) PMID:37787768
- psg1: psg1delta (deletion, cell growth assay) PMID:37787768
- mug37 (protein mug37): mug37delta (deletion, cell growth assay) PMID:37787768
- apl3: apl3delta (deletion, cell growth assay) PMID:34984977; apl3delta (deletion, cell growth assay) PMID:37787768
- lcf1: lcf1delta (deletion, cell viability assay) PMID:34984977
- cmk1: cmk1delta (deletion, cell growth assay) PMID:37787768
- SPOM_SPBC16C6.01C: SPBC16C6.01cdelta (deletion, cell growth assay) PMID:34984977
- trm61: trm61delta (deletion, cell growth assay) PMID:37787768
- fab1: fab1delta (deletion, cell growth assay) PMID:37787768
- apc15: apc15delta (deletion, cell growth assay) PMID:37787768
- pof10: pof10delta (deletion, cell growth assay) PMID:37787768
- tup12: tup12delta (deletion, cell growth assay) PMID:37787768
- raf1: raf1delta (deletion, cell growth assay) PMID:37787768
- swc2: swc2delta (deletion, cell growth assay) PMID:37787768
- saf5: saf5delta (deletion, cell growth assay) PMID:37787768
- ada2: ada2delta (deletion, cell growth assay) PMID:37787768
- clr5: clr5delta (deletion, cell growth assay) PMID:37787768
- SPOM_SPAC1071.09C: djc9delta (deletion, cell growth assay) PMID:37787768
- rpl2702: rpl2702delta (deletion, cell growth assay) PMID:37787768
- gpp74 (VPS74p family protein): gpp74delta (deletion, cell growth assay) PMID:37787768
- SPOM_SPCC297.05: SPCC297.05delta (deletion, cell growth assay) PMID:37787768
- arp9: arp9delta (deletion, cell growth assay) PMID:37787768
- SPOM_SPAC9.02C: SPAC9.02cdelta (deletion, cell growth assay) PMID:37787768
- smp4: smp4delta (deletion, cell growth assay) PMID:37787768
- clp1: clp1delta (deletion, cell growth assay) PMID:37787768
- prr1: prr1-D418N (amino_acid_mutation, Not assayed or wild type, cell growth assay) PMID:20919928; prr1delta (deletion, cell growth assay) PMID:11129048; prr1delta (deletion, cell growth assay) PMID:20919928
- alp14 (microtubule polymerase alp14): alp14delta (deletion, cell growth assay) PMID:37787768
- pfa5: pfa5delta (deletion, cell growth assay) PMID:37787768
- alg10: alg10delta (deletion, cell growth assay) PMID:37787768
- rpl1202: rpl1202delta (deletion, cell growth assay) PMID:37787768
- nop12: nop12delta (deletion, cell growth assay) PMID:37787768
- ptc1: ptc1delta (deletion, cell growth assay) PMID:37787768
- mph1: mph1delta (deletion, cell growth assay) PMID:37787768
- ppa3: ppa3delta (deletion, cell growth assay) PMID:37787768
- mpn1: mpn1delta (deletion, cell growth assay) PMID:37787768
- fma2: fma2delta (deletion, cell growth assay) PMID:37787768
- rpp202: rpp202delta (deletion, cell growth assay) PMID:37787768
- erj5: erj5delta (deletion, cell growth assay) PMID:37787768
- slm9: slm9delta (deletion, cell growth assay) PMID:37787768
- SPOM_SPAC2F3.05C: SPAC2F3.05cdelta (deletion, cell growth assay) PMID:37787768
- ifh1: crf1delta (deletion, cell growth assay) PMID:37787768
- mix23 (protein mix23): mix23delta (deletion, cell growth assay) PMID:34984977
- vps28 (ESCRT-I subunit protein VPS28): vps28delta (deletion, cell growth assay) PMID:37787768
- dhm1: dhm1delta (deletion, cell growth assay) PMID:37787768
- pub3 (HECT-type ubiquitin-protein ligase Pub3): pub3delta (deletion, cell growth assay) PMID:37787768
- rpl2002: rpl2002delta (deletion, cell growth assay) PMID:37787768
- spa1 (ornithine decarboxylase antizyme spa1): spa1delta (deletion, cell growth assay) PMID:37787768
- SPOM_SPBC23G7.10C: SPBC23G7.10cdelta (deletion, cell growth assay) PMID:37787768
- maf1: maf1delta (deletion, cell growth assay) PMID:37787768
- coq7: coq7delta (deletion, cell growth assay) PMID:37787768
- SPOM_SPAC1805.14: SPAC1805.14delta (deletion, cell growth assay) PMID:37787768
- SPOM_SPAC8E11.05C: laa2delta (deletion, cell growth assay) PMID:37787768
- sck2: sck2delta (deletion, cell growth assay) PMID:37787768
- sec28: sec28delta (deletion, cell growth assay) PMID:37787768
- SPOM_SPCC594.02C: SPCC594.02cdelta (deletion, cell growth assay) PMID:37787768
- SPOM_SPAC1B3.20: SPAC1B3.20delta (deletion, cell growth assay) PMID:37787768
- gmh4: gmh4delta (deletion, cell growth assay) PMID:37787768
- git5 (G protein beta subunit Git5): git5delta (deletion, cell growth assay) PMID:37787768
- mug8: mug8delta (deletion, cell growth assay) PMID:37787768
- meu13: meu13delta (deletion, cell growth assay) PMID:37787768
- pap1: pap1delta (deletion, cell growth assay) PMID:37787768; pap1delta (deletion, cell growth assay) PMID:9585505; pap1delta (deletion, cell growth assay) PMID:11129048
- laf1: laf1delta (deletion, cell growth assay) PMID:37787768
- SPOM_SPAP14E8.05C: SPAP14E8.05cdelta (deletion, cell growth assay) PMID:34984977
- rpl3801: rpl3801delta (deletion, cell growth assay) PMID:37787768
- rtt109: rtt109delta (deletion, cell growth assay) PMID:37787768
- abp2: abp2delta (deletion, cell viability assay) PMID:34984977
- lmb1: lmb1delta (deletion, cell growth assay) PMID:37787768
- ubc1: ubc1delta (deletion, cell growth assay) PMID:37787768
- SPOM_SPCC126.08C: SPCC126.08cdelta (deletion, cell growth assay) PMID:37787768
- hal3: hal3delta (deletion, cell growth assay) PMID:37787768
- sst6: sst6delta (deletion, cell growth assay) PMID:37787768
- tfs1: tfs1delta (deletion, cell viability assay) PMID:34984977
- pep7: pep7delta (deletion, cell growth assay) PMID:37787768
- iwr1: iwr1delta (deletion, cell growth assay) PMID:37787768
- trm8: trm8delta (deletion, cell growth assay) PMID:37787768
- bot1: bot1delta (deletion, cell growth assay) PMID:37787768
- pfd3: pfd3delta (deletion, cell growth assay) PMID:37787768
- gsk31: gsk31delta (deletion, cell growth assay) PMID:37787768
- cfh1: cfh1delta (deletion, cell growth assay) PMID:37787768
- cyr1: cyr1delta (deletion, cell growth assay) PMID:37787768
- mtf2: mtf2delta (deletion, cell growth assay) PMID:37787768
- vps25 (ESCRT-II subunit protein VPS25): vps25delta (deletion, cell growth assay) PMID:37787768
- SPOM_SPBC1289.14: SPBC1289.14delta (deletion, cell growth assay) PMID:37787768
- fhl1: fhl1delta (deletion, cell growth assay) PMID:37787768
- egd2: egd2delta (deletion, cell growth assay) PMID:37787768
- SPOM_SPAC2F3.18C: SPAC2F3.18cdelta (deletion, cell viability assay) PMID:34984977
- css1 (inositol phosphosphingolipid phospholipase C Css1): css1delta (deletion, cell growth assay) PMID:37787768
- elp4: elp4delta (deletion, cell growth assay) PMID:37787768
- lcb4: lcb4delta (deletion, cell growth assay) PMID:37787768
- adh1: adh1delta (deletion, cell growth assay) PMID:37787768
- coq6: coq6delta (deletion, cell growth assay) PMID:37787768
- fio1: fio1delta (deletion, cell growth assay) PMID:37787768
- rad3: rad3delta (deletion, cell growth assay) PMID:37787768
- mug165: mug165delta (deletion, cell growth assay) PMID:37787768
- reb1: reb1delta (deletion, cell viability assay) PMID:34984977
- rps23: rps23delta (deletion, cell growth assay) PMID:37787768
- asn2: asn2delta (deletion, cell growth assay) PMID:37787768
- pxr1: pxr1delta (deletion, cell growth assay) PMID:37787768
- nap1: nap1delta (deletion, cell growth assay) PMID:37787768
- uap1: uap1delta (deletion, cell growth assay) PMID:37787768
- spe2: spe2delta (deletion, cell growth assay) PMID:37787768
- pbi2: pbi2delta (deletion, cell growth assay) PMID:37787768
- gbs1: gbs1delta (deletion, cell growth assay) PMID:37787768
- cpn1: cpn1delta (deletion, cell growth assay) PMID:37787768
- rxt2 (Clr6 and Rpd3L histone deacetylase complex subunit Rxt2): rxt2delta (deletion, cell growth assay) PMID:37787768
- rad24: rad24delta (deletion, cell growth assay) PMID:37787768
- red1: red1delta (deletion, cell growth assay) PMID:37787768
- tsr401: tsr401delta (deletion, cell growth assay) PMID:37787768
- erv46: erv46delta (deletion, cell growth assay) PMID:37787768
- klp5: klp5delta (deletion, cell growth assay) PMID:37787768
- rrg9: rrg9delta (deletion, cell growth assay) PMID:37787768
- apl1: apl1delta (deletion, cell growth assay) PMID:37787768
- zng1: zng1delta (deletion, cell growth assay) PMID:37787768
- cip2: cip2delta (deletion, cell growth assay) PMID:37787768
- rps1102: rps1102delta (deletion, cell growth assay) PMID:37787768
- rga7: rga7delta (deletion, cell growth assay) PMID:37787768
- adn3 (transcription factor Adn3): adn3delta (deletion, cell growth assay) PMID:37787768
- rmt1: rmt1delta (deletion, cell growth assay) PMID:37787768
- int6: int6delta (deletion, cell growth assay) PMID:37787768
- cum1: cum1delta (deletion, cell growth assay) PMID:37787768
- new25: new25delta (deletion, cell growth assay) PMID:37787768
- omh6: omh6delta (deletion, cell growth assay) PMID:37787768
- imp1: imp1delta (deletion, cell growth assay) PMID:37787768
- sod22 (plasma membrane sodium ion/proton antiporter Sod22): sod22delta (deletion, cell growth assay) PMID:37787768
- SPOM_SPCC5E4.10C (uncharacterized protein): saf6delta (deletion, cell growth assay) PMID:34984977
- yox1: yox1delta (deletion, cell growth assay) PMID:37787768
- SPOM_SPAC9G1.07: SPAC9G1.07delta (deletion, cell growth assay) PMID:37787768
- ubr1: ubr1delta (deletion, cell growth assay) PMID:37787768
- rnh201: rnh201delta (deletion, cell growth assay) PMID:37787768
- dip1: dip1delta (deletion, cell growth assay) PMID:37787768
- rlc1: rlc1delta (deletion, cell growth assay) PMID:37787768
- dep1: dep1delta (deletion, cell growth assay) PMID:37787768
- rpl15: rpl15delta (deletion, cell growth assay) PMID:37787768
- svf1 (ER to Golgi ceramide transport protein, lipocalin superfamily Svf1): svf1delta (deletion, cell growth assay) PMID:37787768
- emc10: emc10delta (deletion, cell growth assay) PMID:37787768
- pof12: pof12delta (deletion, cell growth assay) PMID:37787768
- elc1: elc1delta (deletion, cell growth assay) PMID:37787768
- thi7: thi7delta (deletion, cell growth assay) PMID:37787768
- phx1: phx1delta (deletion, cell viability assay) PMID:34984977
- his5: his5delta (deletion, cell growth assay) PMID:37787768
- rei1: rei1delta (deletion, cell growth assay) PMID:37787768
- lip2: lip2delta (deletion, cell growth assay) PMID:37787768
- dop1: dop1delta (deletion, cell growth assay) PMID:37787768
- dss1: dss1delta (deletion, cell growth assay) PMID:37787768
- rps2601: rps2601delta (deletion, cell growth assay) PMID:37787768
- nep2: nep2delta (deletion, cell growth assay) PMID:37787768
- hua1: hua1delta (deletion, cell growth assay) PMID:37787768
- SPOM_SPBC651.07: SPBC651.07delta (deletion, cell growth assay) PMID:37787768
- mre11: mre11delta (deletion, cell growth assay) PMID:37787768
- apl4: apl4delta (deletion, cell growth assay) PMID:37787768
- inh1: inh1delta (deletion, cell growth assay) PMID:37787768
- hit1: hit1delta (deletion, cell growth assay) PMID:37787768
- dtd1: dtd1delta (deletion, cell growth assay) PMID:37787768
- SPOM_SPCC1393.12: SPCC1393.12delta (deletion, cell growth assay) PMID:37787768
- puf2: puf2delta (deletion, cell growth assay) PMID:37787768
- apm3: apm3delta (deletion, cell growth assay) PMID:37787768
- ppa2: ppa2delta (deletion, cell growth assay) PMID:37787768
- arp42: arp42delta (deletion, cell growth assay) PMID:37787768
- SPOM_SPCC594.04C: SPCC594.04cdelta (deletion, cell growth assay) PMID:37787768
- rpl1702: rpl1702delta (deletion, cell growth assay) PMID:37787768
- mrpl39: mrpl39delta (deletion, cell viability assay) PMID:34984977
- erg28: erg28delta (deletion, cell growth assay) PMID:37787768
- rpl1602: rpl1602delta (deletion, cell growth assay) PMID:37787768
- rpp102: rpp102delta (deletion, cell growth assay) PMID:37787768
- tho5: tho5delta (deletion, cell growth assay) PMID:37787768
- rud3: rud3delta (deletion, cell growth assay) PMID:37787768
- grx1: grx1delta (deletion, cell growth assay) PMID:37787768
- adh4: adh4delta (deletion, cell growth assay) PMID:37787768
- tma23: tma23delta (deletion, cell growth assay) PMID:37787768
- caf16: caf16delta (deletion, cell growth assay) PMID:37787768
- ctt1: ctt1delta (deletion, cell growth assay) PMID:37787768
- plc1: plc1delta (deletion, cell growth assay) PMID:37787768
- jac1: jac1delta (deletion, cell growth assay) PMID:37787768
- rpl1102: rpl1102delta (deletion, cell growth assay) PMID:37787768
- thi4: thi4delta (deletion, cell growth assay) PMID:37787768
- urh1: urh1delta (deletion, cell growth assay) PMID:37787768
- SPOM_SPAC922.09: SPAC922.09delta (deletion, cell growth assay) PMID:37787768
- pabp: pabpdelta (deletion, cell growth assay) PMID:37787768
- stc1: stc1delta (deletion, cell growth assay) PMID:37787768
- mpc2: mpc2delta (deletion, cell growth assay) PMID:37787768
- vps26 (retromer complex arrestin related endocytic adaptor ubunit Vps26): vps26delta (deletion, cell growth assay) PMID:37787768
- SPOM_SPAC3H1.08C: SPAC3H1.08cdelta (deletion, cell growth assay) PMID:34984977; SPAC3H1.08cdelta (deletion, cell growth assay) PMID:37787768
- aps3: aps3delta (deletion, cell growth assay) PMID:37787768
- pht1: pht1delta (deletion, cell growth assay) PMID:37787768
- sro7: sro7delta (deletion, cell growth assay) PMID:37787768
- pas1: pas1delta (deletion, cell growth assay) PMID:37787768
- fim1: fim1delta (deletion, cell growth assay) PMID:37787768
- gma12: gma12delta (deletion, cell growth assay) PMID:37787768
- shg1: shg1delta (deletion, cell growth assay) PMID:37787768
- SPOM_SPBC1A4.04: SPBC1A4.04delta (deletion, cell growth assay) PMID:37787768
- rpl2102: rpl2102delta (deletion, cell growth assay) PMID:37787768
- zip1: zip1delta (deletion, cell growth assay) PMID:37787768
- sdc1: sdc1delta (deletion, cell growth assay) PMID:37787768
- spc1: spc1delta (deletion, cell growth assay) PMID:37787768
- SPOM_SPAC3C7.04 (transcription factor): SPAC3C7.04delta (deletion, cell growth assay) PMID:37787768
- set1: set1delta (deletion, cell growth assay) PMID:37787768
- ifs1: ifs1delta (deletion, cell viability assay) PMID:34984977; ifs1delta (deletion, cell growth assay) PMID:37787768
- tpp1: tpp1delta (deletion, cell viability assay) PMID:34984977
- atg2: atg2delta (deletion, cell viability assay) PMID:34984977
- mug147 (protein mug147): mug147delta (deletion, cell growth assay) PMID:37787768
- fic1: fic1delta (deletion, cell growth assay) PMID:37787768
- vsl1: vsl1delta (deletion, cell growth assay) PMID:37787768
- sti1: sti1delta (deletion, cell growth assay) PMID:37787768
- lsm1: lsm1delta (deletion, cell growth assay) PMID:37787768
- SPOM_SPAPB1A10.08: SPAPB1A10.08delta (deletion, cell growth assay) PMID:37787768
- sip1: sip1delta (deletion, cell growth assay) PMID:37787768
- dnt1: dnt1delta (deletion, cell growth assay) PMID:37787768
- hem14: hem14delta (deletion, cell growth assay) PMID:37787768
- los1: los1delta (deletion, cell growth assay) PMID:37787768
- hsr1: hsr1delta (deletion, cell viability assay) PMID:34984977
- SPOM_SPAC25B8.08: SPAC25B8.08delta (deletion, cell growth assay) PMID:37787768
- ppi1: ppi1delta (deletion, cell viability assay) PMID:34984977
- mic60: mic60delta (deletion, cell growth assay) PMID:37787768
- swi2: swi2delta (deletion, cell growth assay) PMID:37787768
- cid1: cid1delta (deletion, cell growth assay) PMID:37787768
- atg1802: atg1802delta (deletion, cell viability assay) PMID:34984977
- rpl2802 (60S ribosomal protein uL15): rpl2802delta (deletion, cell growth assay) PMID:37787768
- dph2: dph2delta (deletion, cell growth assay) PMID:37787768
- SPOM_SPAC11D3.11C: SPAC11D3.11cdelta (deletion, cell growth assay) PMID:37787768
- SPOM_SPBC1921.04C: SPBC1921.04cdelta (deletion, cell growth assay) PMID:37787768
- prl37: prl37+ (wild_type, Overexpression, cell growth assay) PMID:34984977
- SPOM_SPNCRNA.941: SPNCRNA.236delta145-922 (partial_nucleotide_deletion, cell growth assay) PMID:34984977
- myo1 (myosin I myo1): myo1delta (deletion, cell growth assay) PMID:37787768
- dak1: dak1delta (deletion, cell growth assay) PMID:37787768
- txc1: txc1delta (deletion, cell growth assay) PMID:37787768
- mtg1: mtg1delta (deletion, cell viability assay) PMID:34984977
- pcy1: pcy1delta (deletion, cell growth assay) PMID:37787768
- ccq1: ccq1delta (deletion, cell growth assay) PMID:37787768
- pdr16: pdr16delta (deletion, cell growth assay) PMID:37787768
- knh2: knh2delta (deletion, cell growth assay) PMID:37787768
- gyp2: gyp2delta (deletion, cell growth assay) PMID:37787768
- mks1: mks1delta (deletion, cell growth assay) PMID:37787768
- gmh5: gmh5delta (deletion, cell growth assay) PMID:37787768
- ggg1: ggg1delta (deletion, cell growth assay) PMID:37787768
- rhn1: rhn1delta (deletion, cell growth assay) PMID:37787768
- exg3: exg3delta (deletion, cell growth assay) PMID:34984977
- phb2: phb2delta (deletion, cell growth assay) PMID:37787768
- ani1: ani1delta (deletion, cell growth assay) PMID:37787768
- rga6: rga6delta (deletion, cell growth assay) PMID:37787768
- ptl1: ptl1delta (deletion, cell growth assay) PMID:37787768
- rpl35A02: rpl35A02delta (deletion, cell growth assay) PMID:37787768
- nop52: nop52delta (deletion, cell growth assay) PMID:37787768
- ncs1: ncs1delta (deletion, cell viability assay) PMID:34984977

Phenotype: sensitive to tert-butyl hydroperoxide
A phenotype observed in the vegetative growth phase of the life cycle in which cells show increased sensitivity to tert-butyl hydroperoxide (TBHP or t-BOOH). Cells stop growing (and may die) at a concentration of tert-butyl hydroperoxide that allows wild type cells to grow.
Identifier: FYPO:0000797
Synonyms: hypersensitive to tert-butyl hydroperoxide; sensitive to 2-methyl-prop-2-yl-hydroperoxide; sensitive to t-BOOH; sensitive to TBHP; sensitive to tert-butyl hydroperoxide during vegetative growth
Parent terms: is a increased sensitivity to chemical during vegetative growth
